tonsil
Homo sapiens, TISSUES (Jensen lab), knowledge channel; confidence from 1 to 5

The human palatine tonsils and the nasopharyngeal tonsil are lymphoepithelial tissues located in strategic areas of the oropharynx and nasopharynx, although most commonly, the term tonsils refers to the palatine tonsils that can be seen in the back of the throat.

Identifier: BTO:0001387
Parent terms: is a lymphoid tissue
Aspect: BrendaTissueOBO

Genes annotated directly: confidence 4, UniProtKB-RC (39):
SYK, PTPRF, LRRC41, SELL, DNAJB11, FCRL6, SPARCL1, BPIFB6, WIPF1, KLHL5, DEFB103B, SH3BP2, CMTM8, TNFSF12, FYN, FDCSP, CD22, FYB1, CD74, MAN2C1, MAP4K2, VEGFB, PRELID1, FCRL4, FCRL2,
DEFB103A, RPL11, ARHGDIA, CD83, CHRNA10, FCRL1, CD79A, CHST4, RBM38, ATF6B, CD19, PAPSS1, FCRLA, CYSLTR1
